Organism: Mus musculus
Source: DoRothEA
Confidence scale: A (highest, curated) to E (lowest, predicted from motifs or co-expression)

Confidence A, negative mode of regulation (1):
Myc

Confidence A, positive mode of regulation (142):
- Srebf1 (sterol regulatory element binding transcription factor 1)
- Enpp3 (ectonucleotide pyrophosphatase/phosphodiesterase 3)
- Alb (albumin)
- Nfyc (nuclear transcription factor-Y gamma)
- Itgax (integrin alpha X)
- Uhrf1 (ubiquitin-like, containing PHD and RING finger domains, 1)
- Ltf (lactotransferrin)
- Hp (haptoglobin)
- Lipc (lipase C, hepatic type)
- Acaca (acetyl-Coenzyme A carboxylase alpha)
- Gadd45a (growth arrest and DNA-damage-inducible 45 alpha)
- Ccne1 (cyclin E1)
- Fas (Fas cell surface death receptor)
- Eln (elastin)
- Mad1l1 (MAD1 mitotic arrest deficient 1-like 1)
- Xdh (xanthine dehydrogenase)
- Epo (erythropoietin)
- Irs1 (insulin receptor substrate 1)
- Apoa1 (apolipoprotein A-I)
- Sftpd (surfactant associated protein D)
- Slc9a1 (solute carrier family 9 (sodium/hydrogen exchanger), member 1)
- Il10 (interleukin 10)
- Id1 (inhibitor of DNA binding 1, HLH protein)
- Il6 (interleukin 6)
- Abcb1a (ATP-binding cassette, sub-family B member 1A)
- Insr (insulin receptor)
- Hsd17b11 (hydroxysteroid (17-beta) dehydrogenase 11)
- Gdnf (glial cell line derived neurotrophic factor)
- Mybl1 (Myb proto-oncogene like 1)
- Gpx4 (glutathione peroxidase 4)
- Ace (angiotensin I converting enzyme)
- Cps1 (carbamoyl-phosphate synthetase 1)
- Ccnb1 (cyclin B1)
- Spidr (scaffolding protein involved in DNA repair)
- Trf (transferrin)
- Scd2 (stearoyl-Coenzyme A desaturase 2)
- Fn1 (fibronectin 1)
- Socs3 (suppressor of cytokine signaling 3)
- Homer3 (homer scaffolding protein 3)
- Cdh13 (cadherin 13)
- Nfya (nuclear transcription factor-Y alpha)
- Fga (fibrinogen alpha chain)
- Il1a (interleukin 1 alpha)
- Cxcr2 (C-X-C motif chemokine receptor 2)
- Per2 (period circadian clock 2)
- Abcb1b (ATP-binding cassette, sub-family B member 1B)
- Apbb1ip (amyloid beta precursor protein binding family B member 1 interacting protein)
- Pck1 (phosphoenolpyruvate carboxykinase 1, cytosolic)
- F9 (coagulation factor IX)
- Ldlr (low density lipoprotein receptor)
- Nr5a1 (nuclear receptor subfamily 5, group A, member 1)
- Timp2 (tissue inhibitor of metalloproteinase 2)
- Scd4 (stearoyl-coenzyme A desaturase 4)
- Apoc3 (apolipoprotein C-III)
- Agt (angiotensinogen)
- Cdk2 (cyclin dependent kinase 2)
- Csrp1 (cysteine and glycine-rich protein 1)
- Itgal (integrin alpha L)
- 9130401M01Rik (RIKEN cDNA 9130401M01 gene)
- Il5 (interleukin 5)
- Elane (elastase, neutrophil expressed)
- Tsc22d3 (TSC22 domain family, member 3)
- Epx (eosinophil peroxidase)
- Abcc1 (ATP-binding cassette, sub-family C member 1)
- Igf1 (insulin-like growth factor 1)
- Foxa2 (forkhead box A2)
- Ces1d (carboxylesterase 1D)
- Vldlr (very low density lipoprotein receptor)
- Ptgs2 (prostaglandin-endoperoxide synthase 2)
- Ces1b (carboxylesterase 1B)
- Alox5ap (arachidonate 5-lipoxygenase activating protein)
- Srebf2 (sterol regulatory element binding factor 2)
- Sod1 (superoxide dismutase 1, soluble)
- Afp (alpha fetoprotein)
- Igfbp1 (insulin-like growth factor binding protein 1)
- Agxt (alanine-glyoxylate aminotransferase)
- Kat7 (K(lysine) acetyltransferase 7)
- Il4 (interleukin 4)
- Cdkn1a (cyclin dependent kinase inhibitor 1A)
- Kcnma1 (potassium large conductance calcium-activated channel, subfamily M, alpha member 1)
- Itgb2 (integrin beta 2)
- Icam1 (intercellular adhesion molecule 1)
- Il12b (interleukin 12b)
- Rb1 (RB transcriptional corepressor 1)
- Cftr (CF transmembrane conductance regulator)
- F3 (coagulation factor III, tissue factor)
- Thoc1 (THO complex 1)
- Aebp1 (AE binding protein 1)
- Gls2 (glutaminase 2 (liver, mitochondrial))
- Gucy2c (guanylate cyclase 2c)
- Hamp (hepcidin antimicrobial peptide)
- Pcna (proliferating cell nuclear antigen)
- Crmp1 (collapsin response mediator protein 1)
- Ces1c (carboxylesterase 1C)
- Hamp2 (hepcidin antimicrobial peptide 2)
- E2f3 (E2F transcription factor 3)
- Top2a (topoisomerase (DNA) II alpha)
- Fgl2 (fibrinogen-like protein 2)
- Stat3 (signal transducer and activator of transcription 3)
- Gsk3a (glycogen synthase kinase 3 alpha)
- Bcl2 (B cell leukemia/lymphoma 2)
- Pparg (peroxisome proliferator activated receptor gamma)
- Spi1 (Spi-1 proto-oncogene)
- Spp1 (secreted phosphoprotein 1)
- Msr1 (macrophage scavenger receptor 1)
- Il3 (interleukin 3)
- Tnfrsf1a (tumor necrosis factor receptor superfamily, member 1a)
- Lep (leptin)
- Sp1 (trans-acting transcription factor 1)
- Lbp (lipopolysaccharide binding protein)
- Itga2 (integrin alpha 2)
- Serpinc1 (serine (or cysteine) peptidase inhibitor, clade C (antithrombin), member 1)
- Apob (apolipoprotein B)
- Slc10a1 (solute carrier family 10 (sodium/bile acid cotransporter family), member 1)
- Mme (membrane metallo endopeptidase)
- Gsk3b (glycogen synthase kinase 3 beta)
- Mmp11 (matrix metallopeptidase 11)
- Hpx (hemopexin)
- Ces1g (carboxylesterase 1G)
- Star (steroidogenic acute regulatory protein)
- E2f2 (E2F transcription factor 2)
- Hnf4a (hepatic nuclear factor 4, alpha)
- Pck2 (phosphoenolpyruvate carboxykinase 2 (mitochondrial))
- Smyd2 (SET and MYND domain containing 2)
- Ccnd1 (cyclin D1)
- Ces1h (carboxylesterase 1H)
- Hspa4 (heat shock protein family A (Hsp70) member 4)
- Creb1 (cAMP responsive element binding protein 1)
- Fasn (fatty acid synthase)
- Hmgb1 (high mobility group box 1)
- Edn1 (endothelin 1)
- Comt (catechol-O-methyltransferase)
- Acacb (acetyl-Coenzyme A carboxylase beta)
- Kcnh8 (potassium voltage-gated channel, subfamily H (eag-related), member 8)
- Csn2 (casein beta)
- Tk1 (thymidine kinase 1)
- Csf1 (colony stimulating factor 1 (macrophage))
- Ehhadh (enoyl-Coenzyme A, hydratase/3-hydroxyacyl Coenzyme A dehydrogenase)
- Mat2a (methionine adenosyltransferase 2A)
- Csf3r (colony stimulating factor 3 receptor)
- Igf2 (insulin-like growth factor 2)
- Tnfaip3 (tumor necrosis factor, alpha-induced protein 3)

Transcription factor: Cebpa (CCAAT/enhancer binding protein alpha)
